T cell selection
Homo sapiens, miEAA, miRPathDB GO Biological process mature

microRNAs (9):
- hsa-miR-223-3p
- hsa-miR-125a-5p
- hsa-miR-29b-3p
- hsa-miR-9-5p
- hsa-miR-146b-5p
- hsa-miR-133b
- hsa-miR-200c-3p
- hsa-miR-451a
- hsa-miR-4313
